Organism: Homo sapiens
Source: miEAA, miRTarBase mature

microRNAs (1):
hsa-miR-183-5p

microRNA set: TRO
